# Adult Immunoblastic Lymphoma

Organism: Homo sapiens
Source: DisGeNET, all sources
Class: Neoplastic Process

Score below 0.1, mostly text-mined (15):
TP53, ATM, BCL2, BCR, CDKN1B, CDKN2A, IFNA1, IFNA13, MLH1, MYC, NRAS, TRBV20OR9-2, PDLIM7, CIB1, RTEL1

UMLS: C0278763
